# Kleine-Levin Syndrome

Organism: Homo sapiens
Source: Enrichr library DisGeNET
Set type: genes associated with a disease
Resource: https://www.disgenet.org

Genes (11):
EIF3G, TRPV4, AKR1C2, HCRT, CSNK1D, COMT, PER2, HLA-DQB1, NTRK2, EXT1, DNMT1
